GO term: 5'-tyrosyl-DNA phosphodiesterase activity
Species: Saccharomyces cerevisiae S288C
Database: Gene Ontology annotations
Description: Catalysis of the hydrolysis of 5'-phosphotyrosyl groups formed as covalent intermediates (in DNA backbone breakage) between DNA topoisomerase II and DNA.
Identifier: GO:0070260
Parent terms: is a tyrosyl-DNA phosphodiesterase activity
Aspect: molecular function
Evidence codes: IDA direct assay

Genes annotated directly (1):
- TDP1 (tyrosyl-DNA phosphodiesterase 1): enables, IDA PMID:16751265
